Organism: Homo sapiens
Source: Enrichr library Reactome 2022
Set type: genes taking part in a curated pathway
Resource: https://reactome.org/download-data

Genes (123):
FUCA2, BPIFB2, MMP2, KTN1, CST3, SCG3, HSP90B1, APOA5, CALU, SERPINA1, PAPPA, CP, EVA1A, CXXC1, ADAM10, PCSK9, MBTPS1, C4A, FBN1, SHISA5, FN1, FSTL3, MEN1, NOTUM, FGA,
PRKCSH, AMELX, P4HB, ENAM, LAMC1, IGFBP6, IGFBP2, ITIH2, IGF1, NUCB1, IGFBP3, PENK, AHSG, SERPINA10, CSF1, KLK2, CKAP4, APLP2, TGOLN2, PROC, C3, MGAT4A, PAPPA2, GOLM1, SPARCL1,
FAM20C, APOE, PPP3CA, TIMP1, AMTN, FGF23, IGFBP1, IGFALS, TTF2, IGFBP7, LGALS1, KLK13, APOB, APOA1, HRC, VCAN, MELTF, SDC2, VWA1, IGFBP4, BMP15, PDIA6, TMEM132A, ALB, APOL1,
LMNB2, DMTF1, GZMH, MEPE, MMP1, MFGE8, F5, IL6, MSLN, PLG, SCG2, SERPINC1, STC2, RCN1, VGF, APP, LAMB1, FSTL1, KNG1, GPC3, CDH2, SERPIND1, CHRDL1, KLK1, TRIM26,
PNPLA2, IGF2, QSOX1, CHGB, PRSS23, GAS6, MATN3, WFS1, BMP4, FAM20A, MIA3, SGPP2, TF, LTBP1, TNNI3, FGG, IGFBP5, ANO8, MXRA8, KLKB1, AMBN, DNAJC3, CTSG

Gene list: Regulation Of IGF Transport And Uptake By IGFBPs R-HSA-381426
